# MIBEFRADIL DIHYDROCHLORIDE

Organism: Homo sapiens
Source: Harmonizome dataset DGIdb Drug Targets 2026
Set type: drug
Association: protein-drug associations by data aggregation and curation
Measurement: association by data aggregation

Genes (7):
CACNA1I, CACNA1G, CACNA1H, NPSR1, HTT, KCNH2, AR

Link: https://dgidb.org/results?searchType=drug&searchTerms=MIBEFRADIL DIHYDROCHLORIDE
